Organism: Homo sapiens
Source: Enrichr library Enrichr Users Contributed Lists 2020
Set type: gene lists contributed by users
Resource: https://maayanlab.cloud/Enrichr

Genes (50):
ATP10D, CD99, CDK5RAP1, CHD7, CLYBL, DPY19L1, ELOVL7, EPAS1, FAM111A, FAM221A, G6PC3, GDF11, GPR183, HID1, IFT57, IGFBP4, IL27RA, ITGB3, KCNIP3, LAIR1, LAIR2, LDLR, LYPD6B, MAN1C1, MFSD6,
MTSS1, MYO10, NEDD4, NXPE3, OAS2, OSCAR, PDE2A, PITPNC1, RAPH1, RHBDF2, RNF43, SIAH3, SIDT1, SLC29A1, SNTB1, SOX4, SPICE1, SQLE, ST6GAL1, TDRKH, TET1, THY1, TMEM71, TRIB2, TRIM28

Gene set: Differentially regulated genes in naive TRIM28 KO CD4 T cells (CD62Lhi, CD44lo, CD25neg), downregulated in KO over WT
